Compound: PD061712
Species: Homo sapiens
Database: Probes & Drugs

Targets (8):
- FFP: biochemical pActivity 4.25
- ALOX15 (arachidonate 15-lipoxygenase): biochemical pActivity 4.6
- FBXO3 (F-box protein 3): biochemical pActivity 4.65
- LMNA (lamin A/C): biochemical pActivity 4.5
- TDP1 (tyrosyl-DNA phosphodiesterase 1): biochemical pActivity 4.8
- TGR: biochemical pActivity 4.05
- RORC (RAR related orphan receptor C): biochemical pActivity 5.0
- GAA (alpha glucosidase): biochemical pActivity 5.25
